Transcription factor: ELK4 (ETS transcription factor ELK4)
Species: Homo sapiens
Database: ChEA3 tissue library, all tissues
Content: genes co-expressed with the factor in samples of this tissue

Co-expressed genes (300):
SMG1, ZDHHC4P1, UTRN, TKTL2, MARK2P9, SP1, ATP11B, RALGPS2, MS4A1, RNF169, ATM, VPS13C, AKAP13, VPS13D, FKTN, OGT, DDX60L, DDX17, KLK4, RNF213, MBNL1, MYCBP2, ATXN7, OR13A1, DMXL1,
LNPEP, TRIP12, NFAT5, DENND11, TRAPPC10, KAT6A, PTBP3, ERBIN, ETS1, NUFIP2, AHNAK, RP11-30L15.4, GVINP1, SLFN5, USP24, CFLAR, C12orf42, BIRC6, MED13L, MACF1, SNRPCP16, ITPR2, ZC3H11A, DDI2, KDM2A,
SP100, TASOR2, ANO7, SMCHD1, UBR4, APOL6, WNK1, CCDC88C, IKZF1, SETD2, SRRM2, PCNX1, WASH5P, RREB1, COBLL1, TC2N, MED13, STK4, WDR26, PRKCH, PIKFYVE, RBL2, NR2C2, MAP3K2, CNOT1,
HERC1, NIN, SPG11, DOCK8, BLTP1, IGLC5, AFF1, FCRL1, RIC1, AP000769.1, LPP, NLRC5, POTEI, SMG1P1, MARF1, WIPF1, ESYT2, UHMK1, NSD1, KLF13, ASXL2, TEP1, MALT1, LRBA, PTPRC,
SMARCA2, REL, ABHD2, DOCK10, EP300, KDM7A, AC097374.2, CRYBG1, UBR5, SSH2, CYTH1, RASSF3, SAMD9, KAT2B, HUWE1, TCF20, HIPK1, DOCK2, PHF12, AFF4, RANBP2, RBM33, ZBED6, ANKRD44, HIVEP1,
SLK, TAF1, TACC1, SMCR8, RP11-488L18.4, RBM26, SFT2D2, CYLD, HIVEP2, MAP3K1, AKNA, PARP14, STRN, RALGAPB, HELZ, EIF4B, TRRAP, OTULIN, SP3, BICRAL, GNA13, ITSN2, USP34, ADAR, CTD-3074O7.11,
DNHD1, HECTD4, FAM120A, IKZF3, CHD2, PCGF5, MLLT6, TRANK1, ABCC4, CAST, PLCG2, MCL1, VPS13A, KMT2A, SLC45A3, RESF1, ROCK1, PPTC7, SYNE3, CEP350, AHCTF1, USP25, TMEM63A, DOCK11, ARHGEF12,
KHNYN, NCBP1, MIA3, ARFGEF2, CHD3, SYNE2, XAF1, HECA, PLEKHA2, DDX6, MECP2, TPT1, DENND5B, XRN1, ATR, SCAF8, JAK1, DNAJC13, BCL2, NOTCH2, ZFP91, CREBBP, TCF7, PSD4, ERAP1,
RP11-599B13.9, CASZ1, BLTP2, ZNF609, PHC3, ZNF217, EPB41, MBD2, TRIM22, NUP98, JMJD1C, PURB, PIK3R1, KMT2C, SYNE1, RALGAPA2, IQGAP1, FAM111A, LIMD1, BAZ2A, HTT, EFCAB14, STEAP2, TAB2, INSR,
INPP4A, ANKK1, TRIM56, CDK12, ZNF782, ZDHHC21, DENND4A, ZDHHC20, EIF2AK2, SMG1P3, SRCAP, EMB, NR3C1, TLN1, IGF2R, PRDM2, SULT1B1, CMPK1, UGGT1, PRND, HELB, NCOA3, AAK1, ZBTB37, CDYL2,
PTP4A2, MYSM1, NUMA1, TUT7, TGOLN2, NUP153, PIK3CA, SORL1, SLC12A6, LENG8, NCKAP1L, HAPSTR1, SEC16A, AC013264.1, DYRK2, SUN2, SOS1, PDS5A, HIPK3, LY75, IL6ST, CEP120, LRRFIP1, DYRK1A, LMAN1L,
UBP1, PCF11, DMXL2, PPP4R3A, EHBP1L1, BLOC1S6, PIK3CG, PARP4, TMOD3, STAT6, GOLT1B, JADE2, CDC42SE1, DICER1, NIBAN1, TCP11L2, NUP210, AP1G1, MDFIC, MYH9, VPS13B, GOLGB1, NOTCH2NLA, ATP9B, DOCK9
